# LINC01712

Organism: Homo sapiens
Source: Enrichr library lncHUB lncRNA Co-Expression
Set type: genes whose expression correlates most with the named gene across public RNA-seq samples
Resource: https://amp.pharm.mssm.edu/lnchub/

Genes (100):
OR51A4, OR51B6, OR1L6, ZFHX3, OR51I2, MGA, AAK1, OR52B6, POTEH, POTEM, ZNF91, OR14A2, GJA9, ALMS1, ZNF841, FAM47A, SPIN2A, POU5F2, CD200R1L, ZBTB20, ETDC, DDI2, UBN2, OR51C1, ADAM20,
ZNF852, OR51S1, OCLM, NFAT5, TAS2R30, SPDYE1, TAS2R13, OR51L1, ZNF782, TAS2R50, ASIC5, BLTP1, ARL13A, ANKRD36B, SHPRH, USF3, OR51F2, PBOV1, GPR21, C11orf65, CCSER1, OR5P3, KMT2C, PHC3, ELK4,
RGPD6, DIP2C-AS1, OR51A2, NHLRC2, OR51A7, OR11H12, RC3H1, OR1L4, ZNF717, OR11H1, OR52H1, OR5P2, INO80D, LPP, FSCB, OR51M1, SPDYE16, OR52D1, BAZ2B, PRSS48, OR51G1, ZNF460, OR51F1, POTEG, ZNF891,
ZNF483, VPS13B, KCNRG, IQCM, GDAP2, SPATA31G1, TAS2R3, ZC3H6, ANKAR, TAS2R39, OR2A2, TNRC6B, ASH1L, CCDC7, CDR1, MBD5, ANKRD61, BRAF, KMT2E, OR51T1, SPDYE5, TAS2R4, TAMM41, BIRC6, GPR52
